regulation of pyruvate decarboxylation to acetyl-CoA
Caenorhabditis elegans, Gene Ontology annotations

Any process that modulates the frequency, rate or extent of the chemical reactions and pathways resulting in the formation of acetyl-CoA from pyruvate. In most organisms, this pathway links glycolysis to the TCA cycle, by a series of three reactions carried out by a multisubunit complex called the 'pyruvate dehydrogenase complex', even though pyruvate dehydrogenase activity describes only one of those reactions.

Identifier: GO:0010510
Synonyms: regulation of acetyl-CoA biosynthetic process from pyruvate
Parent terms: is a regulation of acyl-CoA biosynthetic process
Regulates: regulates pyruvate decarboxylation to acetyl-CoA
Aspect: biological process
Evidence codes: IBA biological aspect of ancestor

Genes annotated directly (1):
- pdhk-2 (putative): involved in, IBA
